# Polyendocrine-Polyneuropathy Syndrome

Organism: Rattus norvegicus
Source: Rat Genome Database disease ontology annotations
Evidence codes: ISO sequence orthology

Genes annotated directly (1):
- Dmxl2 (Dmx-like 2): ISO from OMIM; ISO from ClinVar PMID:25248098

Identifier: DOID:9004244
Synonyms: PEPNS
Parent terms: is a polyneuropathy; is a syndrome; is a endocrine system disease
